intein-mediated protein splicing
Xenopus laevis, Gene Ontology annotations

The removal of an internal amino acid sequence (an intein) from a protein during protein maturation; the excision of inteins is precise and the N- and C-terminal exteins are joined by a normal peptide bond. Protein splicing involves 4 nucleophilic displacements by the 3 conserved splice junction residues.

Identifier: GO:0016539
Parent terms: is a protein splicing
Aspect: biological process
Evidence codes: IEA electronic annotation

Genes annotated directly: acts upstream of or within, IEA (4):
dhh.L, ihh.L, shh.L, shh.S
